microRNA set: HNF4A
Species: Homo sapiens
Database: miEAA, TransmiR Transcription factors precursor

microRNAs (281):
hsa-let-7a-2, hsa-mir-100, hsa-mir-101-2, hsa-mir-10396a, hsa-mir-10398, hsa-mir-10523, hsa-mir-10526, hsa-mir-107, hsa-mir-1178, hsa-mir-1180, hsa-mir-1193, hsa-mir-1197, hsa-mir-12115, hsa-mir-12136, hsa-mir-122, hsa-mir-1224, hsa-mir-1227, hsa-mir-1228, hsa-mir-1236, hsa-mir-124-1, hsa-mir-1250, hsa-mir-1252, hsa-mir-1256, hsa-mir-125b-1, hsa-mir-1284,
hsa-mir-1290, hsa-mir-1301, hsa-mir-1302-10, hsa-mir-1302-3, hsa-mir-1303, hsa-mir-134, hsa-mir-135b, hsa-mir-138-2, hsa-mir-144, hsa-mir-1469, hsa-mir-146b, hsa-mir-148a, hsa-mir-150, hsa-mir-153-2, hsa-mir-154, hsa-mir-182, hsa-mir-1825, hsa-mir-183, hsa-mir-190a, hsa-mir-1914, hsa-mir-1915, hsa-mir-192, hsa-mir-194-1, hsa-mir-194-2, hsa-mir-196a-2,
hsa-mir-200a, hsa-mir-200b, hsa-mir-200c, hsa-mir-208b, hsa-mir-21, hsa-mir-211, hsa-mir-2116, hsa-mir-215, hsa-mir-22, hsa-mir-26b, hsa-mir-2909, hsa-mir-299, hsa-mir-29b-2, hsa-mir-29c, hsa-mir-30b, hsa-mir-3122, hsa-mir-3128, hsa-mir-3131, hsa-mir-3145, hsa-mir-3150b, hsa-mir-3157, hsa-mir-3159, hsa-mir-3160-1, hsa-mir-3161, hsa-mir-3174,
hsa-mir-3175, hsa-mir-3176, hsa-mir-3178, hsa-mir-3179-2, hsa-mir-3181, hsa-mir-3183, hsa-mir-3189, hsa-mir-3191, hsa-mir-3193, hsa-mir-320e, hsa-mir-323a, hsa-mir-325, hsa-mir-329-1, hsa-mir-329-2, hsa-mir-338, hsa-mir-34a, hsa-mir-3529, hsa-mir-3616, hsa-mir-3646, hsa-mir-3648-2, hsa-mir-3655, hsa-mir-3658, hsa-mir-3679, hsa-mir-3680-1, hsa-mir-3680-2,
hsa-mir-3682, hsa-mir-369, hsa-mir-376a-1, hsa-mir-376b, hsa-mir-376c, hsa-mir-377, hsa-mir-379, hsa-mir-380, hsa-mir-381, hsa-mir-382, hsa-mir-384, hsa-mir-3920, hsa-mir-3922, hsa-mir-3925, hsa-mir-3939, hsa-mir-409, hsa-mir-410, hsa-mir-411, hsa-mir-412, hsa-mir-4258, hsa-mir-4263, hsa-mir-4300, hsa-mir-4306, hsa-mir-4310, hsa-mir-4313,
hsa-mir-4315-1, hsa-mir-4315-2, hsa-mir-4320, hsa-mir-4437, hsa-mir-4438, hsa-mir-4485, hsa-mir-4492, hsa-mir-4506, hsa-mir-4519, hsa-mir-451a, hsa-mir-4522, hsa-mir-4530, hsa-mir-4540, hsa-mir-455, hsa-mir-4633, hsa-mir-4664, hsa-mir-4678, hsa-mir-4690, hsa-mir-4696, hsa-mir-4708, hsa-mir-4722, hsa-mir-4726, hsa-mir-4727, hsa-mir-4728, hsa-mir-4732,
hsa-mir-4734, hsa-mir-4738, hsa-mir-4745, hsa-mir-4747, hsa-mir-4756, hsa-mir-4758, hsa-mir-4761, hsa-mir-4796, hsa-mir-485, hsa-mir-487a, hsa-mir-487b, hsa-mir-494, hsa-mir-495, hsa-mir-496, hsa-mir-4999, hsa-mir-499a, hsa-mir-499b, hsa-mir-5003, hsa-mir-5009, hsa-mir-5088, hsa-mir-5091, hsa-mir-5093, hsa-mir-5094, hsa-mir-5187, hsa-mir-5192,
hsa-mir-539, hsa-mir-543, hsa-mir-544a, hsa-mir-544b, hsa-mir-548aq, hsa-mir-548b, hsa-mir-548h-2, hsa-mir-548v, hsa-mir-552, hsa-mir-553, hsa-mir-5584, hsa-mir-5587, hsa-mir-5588, hsa-mir-5589, hsa-mir-567, hsa-mir-568, hsa-mir-5696, hsa-mir-5700, hsa-mir-5706, hsa-mir-5707, hsa-mir-579, hsa-mir-595, hsa-mir-601, hsa-mir-603, hsa-mir-6072,
hsa-mir-608, hsa-mir-6080, hsa-mir-6081, hsa-mir-6084, hsa-mir-612, hsa-mir-621, hsa-mir-629, hsa-mir-632, hsa-mir-639, hsa-mir-641, hsa-mir-647, hsa-mir-6504, hsa-mir-6505, hsa-mir-6506, hsa-mir-6513, hsa-mir-654, hsa-mir-655, hsa-mir-656, hsa-mir-657, hsa-mir-668, hsa-mir-6715a, hsa-mir-6717, hsa-mir-6721, hsa-mir-6726, hsa-mir-6729,
hsa-mir-6730, hsa-mir-6732, hsa-mir-6740, hsa-mir-6744, hsa-mir-6745, hsa-mir-6753, hsa-mir-6761, hsa-mir-6762, hsa-mir-6771, hsa-mir-6772, hsa-mir-6773, hsa-mir-6775, hsa-mir-6776, hsa-mir-6779, hsa-mir-6782, hsa-mir-6786, hsa-mir-6787, hsa-mir-6789, hsa-mir-6791, hsa-mir-6792, hsa-mir-6799, hsa-mir-6806, hsa-mir-6809, hsa-mir-6814, hsa-mir-6816,
hsa-mir-6821, hsa-mir-6833, hsa-mir-6834, hsa-mir-6842, hsa-mir-6859-1, hsa-mir-6859-3, hsa-mir-6860, hsa-mir-6867, hsa-mir-6872, hsa-mir-6873, hsa-mir-6875, hsa-mir-7-2, hsa-mir-7-3, hsa-mir-7114, hsa-mir-7150, hsa-mir-7161, hsa-mir-758, hsa-mir-762, hsa-mir-7703, hsa-mir-7844, hsa-mir-7850, hsa-mir-7854, hsa-mir-7973-2, hsa-mir-7974, hsa-mir-8059,
hsa-mir-8085, hsa-mir-885, hsa-mir-889, hsa-mir-936, hsa-mir-96, hsa-mir-9898
